# detection of lipopolysaccharide (GO:0032497)

Organism: Homo sapiens
Source: miEAA, GO Annotations indirect mature

microRNAs (38):
hsa-miR-526b-5p, hsa-miR-615-3p, hsa-miR-4659a-3p, hsa-miR-4694-3p, hsa-miR-146a-5p, hsa-miR-21-5p, hsa-miR-4279, hsa-miR-3658, hsa-miR-548g-3p, hsa-miR-324-5p, hsa-miR-223-3p, hsa-miR-6077, hsa-miR-181b-2-3p, hsa-miR-146b-5p, hsa-let-7i-5p, hsa-miR-4738-3p, hsa-miR-450b-5p, hsa-let-7b-5p, hsa-miR-1-3p, hsa-miR-106a-3p, hsa-miR-4742-3p, hsa-miR-5739, hsa-miR-7-5p, hsa-miR-877-3p, hsa-miR-5091,
hsa-miR-501-5p, hsa-miR-96-5p, hsa-miR-92a-3p, hsa-miR-630, hsa-miR-26b-5p, hsa-miR-3610, hsa-miR-4698, hsa-miR-4659b-3p, hsa-miR-942-5p, hsa-miR-185-5p, hsa-miR-335-5p, hsa-miR-1468-3p, hsa-miR-3121-5p
